microRNA set: enzyme-directed rRNA pseudouridine synthesis (GO:0000455)
Species: Mus musculus
Database: miEAA, GO Annotations indirect mature

microRNAs (34):
mmu-miR-105, mmu-miR-1187, mmu-miR-1198-5p, mmu-miR-150-5p, mmu-miR-1896, mmu-miR-1897-5p, mmu-miR-1971, mmu-miR-1981-5p, mmu-miR-291a-3p, mmu-miR-294-3p, mmu-miR-295-3p, mmu-miR-297a-5p, mmu-miR-297b-5p, mmu-miR-297c-5p, mmu-miR-302a-3p, mmu-miR-302b-3p, mmu-miR-302d-3p, mmu-miR-3087-3p, mmu-miR-3110-5p, mmu-miR-3470b, mmu-miR-378a-3p, mmu-miR-425-5p, mmu-miR-434-3p, mmu-miR-466a-5p, mmu-miR-466d-5p,
mmu-miR-466e-5p, mmu-miR-466i-5p, mmu-miR-466k, mmu-miR-466l-5p, mmu-miR-466p-5p, mmu-miR-511-3p, mmu-miR-5125, mmu-miR-5127, mmu-miR-741-3p
